# phosphatidylethanolamine transfer activity

Organism: Mus musculus
Source: Gene Ontology annotations
Aspect: molecular function
Evidence codes: IBA biological aspect of ancestor; IDA direct assay; IEA electronic annotation; IMP mutant phenotype; ISO sequence orthology; ISS sequence or structural similarity

Removes phosphatidylethanolamine from a membrane or a monolayer lipid particle, transports it through the aqueous phase while protected in a hydrophobic pocket, and brings it to an acceptor membrane or lipid particle.

Genes annotated directly (4):
- Bltp1 (bridge-like lipid transfer protein family member 1): enables, ISS
- Mttp (microsomal triglyceride transfer protein): enables, IDA PMID:15897609; ISO; IEA
- Pltp (phospholipid transfer protein): enables, IMP PMID:10079112; IBA; IEA; ISO
- Scp2 (sterol carrier protein 2, liver): enables, ISO

Identifier: GO:1904121
Synonyms: phosphatidylethanolamine carrier activity
Parent terms: is a phospholipid transfer activity
